Organism: Homo sapiens
Source: Harmonizome dataset Kinase Library Serine Threonine Kinome Atlas
Set type: kinase
Association: substrate-kinase associations from high-thorughput phosphoproteomics data
Measurement: protein phosphorylation by PSPA

Genes (100):
CDKN1A, KIAA1671, DDX41, EMSY, TOR4A, SACK1G, MYO3A, RACGAP1, BAHD1, TRPS1, PLEKHG2, HUWE1, MATR3, COL16A1, BRCA1, CAAP1, CIC, WRNIP1, PDE3A, PDE3B, SCAF1, RBM5, MYOM3, WNK1, SRSF2,
PIGX, THOC5, RECQL4, TEX2, PBRM1, PRPF38B, NEBL, APOBEC3G, APOBEC3B, PIP5K1C, CTDSPL2, SASH1, PLPP7, ESR1, ATR, MICAL3, ZZZ3, HSP90AB1, DEPDC5, RPL15, DMXL2, DMXL1, ARHGEF38, ESR2, PI4KB,
LYAR, C11orf96, GRK7, MAP3K11, RARG, GABRB3, RNF111, CDR2L, KCNK2, PIANP, JMJD6, AQP2, PRKD1, WDR43, SORBS2, FKBP15, MARK4, NHSL3, PABIR2, CEP128, PYGO2, AICDA, NRIP1, MIDEAS, MEPCE,
BAG6, KCTD8, SETD1A, EI24, SLX9, BOD1L1, PPIP5K2, TWIST1, NUMA1, DPYSL2, CHD2, PPP1R12C, PPP1R12B, PPP1R12A, LRRFIP1, SUN2, ZNF212, ATL2, NHS, DGAT1, GRAP2, INVS, ZNF318, GRWD1, CDKN1B

Gene list: DAPK3
death-associated protein kinase 3. Death-associated protein kinase 3 (DAPK3) induces morphological changes in apoptosis when overexpressed in mammalian cells. These results suggest that DAPK3 may play a role in the induction of apoptosis. [provided by RefSeq, Jul 2008] (NCBI Entrez Gene Database, 1613)
